O-acetylhomoserine aminocarboxypropyltransferase activity
Candida tropicalis MYA-3404, Gene Ontology annotations

Catalysis of the reaction: O-acetyl-L-homoserine + methanethiol = L-methionine + acetate. Also reacts with other thiols and H2S, producing homocysteine or thioethers.

Identifier: GO:0003961
Synonyms: L-methionine anabolism, direct, from O-acetyl-L-homoserine; L-methionine biosynthetic process, direct, from O-acetyl-L-homoserine; L-methionine formation, direct, from O-acetyl-L-homoserine; L-methionine synthesis, direct, from O-acetyl-L-homoserine; methionine biosynthetic process, direct, from O-acetyl-L-homoserine; O-acetylhomoserine (thiol)-lyase activity
Parent terms: is a transferase activity, transferring alkyl or aryl (other than methyl) groups
Child terms with annotated genes: O-acetylhomoserine sulfhydrylase activity (1)
Aspect: molecular function
Evidence codes: IEA electronic annotation

Genes annotated directly (1):
- MET15 (bifunctional cysteine synthase/O-acetylhomoserine aminocarboxypropyltransferase): enables, IEA
